Organism: Homo sapiens
Source: Harmonizome dataset Allen Brain Atlas Prenatal Human Brain Tissue Gene Expression Profiles
Set type: tissue
Association: gene-tissue associations by differential expression of gene across tissues
Measurement: gene expression by microarray

Genes (1635):
WDR1, MYOT, CHRNA2, MEI1, CHGB, CCNI, LCMT1, WNT5B, RABAC1, GALNT17, BCAT2, PTK2B, ARL2, PEPD, SNX17, RSU1, TECPR2, GRHPR, C11orf24, PTPN3, DKK4, GSDME, NELL1, CPNE9, FZD9,
AP1S1, DBP, CDC37, CHD4, YBX2, CHGA, BLVRA, NRN1, SLC35B1, PSMB4, TAP1, DPP3, AKAP12, YIPF1, ITGB1BP2, PTGR1, SOX13, HTATIP2, SUOX, CDR2, ACBD6, TARS1, TRIM7, FUCA1, TMEM41A,
ST8SIA6, ANXA3, CYP2S1, DKK3, ASGR1, ZAP70, CATSPERZ, POLDIP2, PMEL, NKD2, LRRFIP2, NOTCH4, WDR41, FIBP, PIGT, RASSF5, SIPA1L2, STX18, PPL, BCAP31, P2RX5, AP1B1, ADAMTS12, SLC9D1, ACTG1,
PRICKLE1, PRR19, EIF3C, VDAC3, GADD45A, LOC344967, OLFM1, SLC1A4, EPHX1, LOC100133920, OXA1L, PIGP, ACTC1, WASH3P, PHYH, CLTCL1, PRKCD, PEMT, HRC, HSPA1B, KAT2A, SDR16C5, HOMER2, MTHFD1L, EPS8L1,
ABCA3, SOCS1, PTH2, PCK2, NEB, EMC3, TRIM49B, PRSS16, DMAC2, GYPE, ATG101, SAMM50, AHSA1, MAEA, SLC24A3, ZDHHC24, LINC00207, KLK10, ATP6AP1, SEPTIN4, LOC100287015, TUBA8, ASPSCR1, ANKRD9, TUBB7P,
QTGAL, PDE5A, ZNHIT1, ACOT7, UNC5B-AS1, LRTM2, FBXO7, PCBD1, DEAF1, RHEBL1, XPNPEP1, DBNDD2, FIG4, MRAP2, LOC150519, MED24, SIRPA, CSTPP1, MYBPC2, IDH3B, PLXDC1, NR2F6, EPHA8, INA, NEDD8,
AP3D1, ZNF423, SMAGP, INPP5A, SLC7A7, F8A1, POP4, UBE2L6, GSTP1, LYPD8, RDH12, TNNT1, ATP6V0B, TNFAIP1, ZDHHC4, CDKN2B, COPS8, PGAM1P8, PPT2, TUBG1, ACKR1, PYGB, ELP1, SHISAL2A, ARF1,
PLAT, FAM20C, NUDT8, DAGLA, HSPA8, CHRNA7, TRIM16, IDI1, AKR1B1, PRTN3, ASL, CCT7, EHD1, ACRV1, SLC75A1, SVIL, DOLK, IDH3G, ATL1, CRHR1, PYCR1, PSMD8, AFAP1-AS1, COLEC11, TUBAP2,
PALM2AKAP2, WARS1, EGFL6, DDX11L5, PTPRA, LAMTOR2, RPUSD3, NSFL1C, FAR2, GNG4, GARS1, UQCR10, AARSD1, UQCRC1, BCAT1, IGFBP6, HMGB3, BMAL1, NICN1, PITRM1, SLC67A1, VDAC1P1, BTBD3, CTNS, MED19,
VPS25, LAMP1, PSEN2, DCXR, PKIB, TRIM49, B3GNT7, COTL1, POLR2E, RAB6B, SERPINE1, KLHL41, ALDH1B1, KREMEN2, MANSC1, PRDX2, ZNF385B, PDHB, FIS1, STIP1, SMCO2, ZDHHC9, OLA1, TSPAN7, MATN3,
VPS4A, PFKFB4, SHISAL1, IMMT, HAGH, SLC5A6, PGAM2, KLF6, ATP6V0D1, PSMG3, GFRA1, INTS3, DMAP1, RFPL1S, DENND2A, FNDC5, RRAGA, UBE2MP1, KRTCAP2, RGS6, C19orf12, FAM110A, ECHS1, TMED3, IFT27,
NMT1, SDC1, LGI2, DCTN2, PLOD3, RPS6KA1, TACO1, METTL9, NECTIN2, DUS2, CDK2AP2, ATP6V1H, PLCD4, BCL2L10, IGFBP5, SPAG7, TBCD, SYT13, ETS2, MRPS18B, PABIR1, RNH1, CCDC124, PDGFB, TRAPPC12,
ZNF622, CLPB, MMS19, ARMC9, COPS7A, ADCK2, PARK7, DHRS1, CRY2, TVP23A, MAN2B2, BORCS5, NOMO1, EPB41L3, KRT19, YWHAZ, TBPL1, SYT15, TPMT, GDPD5, DECR2, CHMP2A, M1AP, DNAJC5, ENTREP1,
PSMC1P4, MTUS2, KCNN1, AK8, ATG14, SETD9, MAGED4B, UBTD1, NT5DC2, POTEM, LOC375196, ITM2C, ABHD12, POTEKP, BSG, NDUFS6, MC3R, MTX1, RTL8A, DDRGK1, PICK1, PDK1, ITPA, CARS1, CFL1P1,
ATP5F1B, GSTO1, ARVCF, CREG1, GLT1D1, MAP3K6, ST8SIA2, KCNJ12, MYL12B, SH3BGRL3, TPRG1L, DNAJC4, MRPS2, MAP4, SRPK3, SND1, LOC100130331, ARG2, TRH, NUDT9, SCUBE3, LSM4, TUBG2, TRAPPC1, RSPO4,
MLPH, PIGZ, JPT1, LOC728327, CHRNA6, FZD10-AS1, YARS1, GATD3, LOC388692, CHRNA4, GALNT14, BRD9, CLTA, MYO1C, AP2A2, MRPL4, HSPA1A, PEBP1, SCLY, COCH, CACHD1, NOL3, PRKCQ, SNCB, RETREG1,
ISG15, NAGLU, PSMB6, TPM3, SNN, VTCN1, PCOLCE2, RAB11A, PANK2, GOT2, MGAT3, PAPSS2, LRPAP1, CRIP2, KARS1, SEC61A2, ACTG1P4, PMM1, ADAR, SMTNL2, MAPT, LOC391722, AHNAK2, TICAM1, HDC,
CHRFAM7A, CNTN2, NIPA1, RGS16, SLC25A14, NCAN, P4HA2, TUBGCP2, DNER, VCP, LOC407835, NR1D1, TMEM9B, RGS19, KCNF1, ARF5, MAP2K2, CD81, ME3, ELAC2, R3HCC1, SERPINB8, PREP, MAGED1, LINC00626,
EPS8L2, DCLK3, SRP54, DHCR7, WDR83, ATG4B, SCN2B, SLC2A8, DNAJB12, ST3GAL3, MGAT5B, OCEL1, TMPPE, VDAC1, DTD1, PRDX6, FYN, PANK1, LRRC75A, HARS1, N4BP3, ACOT2, CRYBG2, DPYSL4, AVEN,
LOC100126784, NIPA2, TFG, PPP2CA, ZIC1, ABCC4, SIRT3, MTMR2, ELMO2, CALML3, PLD3, PRKRA, STBD1, MRPS15, NDUFV1, EIF4G1, CLEC11A, ADCY9, B3GNT4, SLC44A3, RGMA, TFB1M, C8orf33, RIMS3, NTHL1,
GYG1, REPS1, SYNGR3, C2, GBA2, TRPC4AP, RCN3, MRPL28, GADD45GIP1, PEF1, FDPS, GPAA1, PPID, PEX39, ULBP2, LIMK2, DDX41, PRSS27, THOC5, PTPRH, GUCA1A, FATE1, SLC16A5, DCBLD1, SOWAHD,
CDC42, COMMD1, TMSB4X, KRT12, CLDN15, STAC, KDM7A-DT, KAZALD1, FLOT1, GPX4, MADD, DYNLT3, LOC100128775, GSG1L, SCAMP3, TACC2, CA11, TTLL11, SYNE4, MTFR1L, CACNB1, GGH, RORA, CKMT1B, ANXA8,
NRXN1, JCAD, ROBO3, UBE2M, B3GALT4, SHROOM1, SPINK2, ESPN, HK3, FRRS1L, HES4, SLC7A6, APBA1, UBE2E2, DISC1, ZIC3, CHRM2, NDUFAF1, TMEM163, SIN3B, PRMT8, CNTN4, PARP6, HLA-DQA2, TRIM69,
ZDHHC16, TUBB8, TRPM4, TBCB, LINC01549, FKBP2, C20orf204, PIGL, FBXL2, ENTPD2, PAQR9, GNB5, LRRC23, LOC391334, RIT2, MYOM2, RASL10B, FRMPD2, DUSP26, SLC2A6, PSMC1, HLA-DQA1, CRTAC1, CNTN6, KLHL13,
PSMC3, ASTN1, AGT, POLR2I, COMTD1, MARS1, NSG1, FGF5, C8G, MEIOB, PRSS23, SYT3, CYB5A, GOT1, MEAK7, GABBR2, UBE2G1, NR2F1-AS1, UBE2H, MAEL, ATP6V1E1, TCAP, TRIM51G, INGX, GLRB,
CDKN1C, SLC25A10, TCEAL7, MPZL1, KITLG, ITFG1, AGXT2, TMEM53, CYC1, OR14I1, ALKAL1, RBP4, TXNDC11, LY9, SPATA31C1, AP3S2, IYD, EHD4, VAT1, ANKS1A, BANK1, SUCLG1, FADS3, PSMC5, RGPD4-DT,
USP5, KCTD2, SEC14L4, PLCB3, LCAT, CDK5, AMBRA1, FREM2, FAM50A, MRPL23, KHDC1, IKZF4, SPTSSA, DUSP22, ABHD14A, HERPUD1, TTC39A, STS, FAAH, P3H4, RUVBL2, STIMATE, HOOK2, EPHB3, PCSK1N,
CTHRC1, CYP11A1, TRNP1, AP1S3, PITPNA, PFKM, SFTPD, PDIA3, CHSY1, TMX2, APBB3, AUH, GSR, LOC644006, CLPTM1L, EHD3, TPM3P9, TMEM52, HS3ST2, NDUFS8, NBAS, KRT23, FAM185A, CFAP157, MTHFD2,
CKAP5, TUBB4B, DGKA, HRAS, YWHAH, REG1A, SLCO1B7, DPYSL5, MAP3K20, C14orf119, HMOX2, MPI, RFPL3, RALB, MFSD12, WIPI1, LOC100288911, MRPL20, ASCL4, PPP1R1A, B3GAT3, NANS, RTCB, JAK1, PITPNM1,
STX1A, ADAP1, MDS2, FAM95C, ETNK2, TIMM23, MOV10L1, TXNL4A, TINCR, NEFL, MICOS13, PLEKHA1, ABCD1, THAP8, TOM1L1, MAP3K4, ECE2, RTL8C, TRPM8, INSL3, RILPL1, LRRC32, PSAP, NDN, VPS8,
HSPA5, TRAPPC5, PTDSS2, HS3ST1, SYCE1L, TEX38, MGST3, PEX16, ATP11A, GFPT2, SLC25A4, PDAP1, IRF3, PRMT7, NSDHL, SLC3A2, MTMR14, CRAT, TTC9C, COG4, PAF1, LOC100129781, SYNPO2, DCAF6, NTNG1,
IKBKE, PCDHA5, MYOM1, TMPRSS3, ELOC, ATP1B3, POLR2J2, SYTL1, TRIM51EP, SH3RF2, SERINC3, DNAAF1, SBF1P1, CETP, LOC643201, GRWD1, UROS, DVL3, DCTD, COA3, ZFYVE21, LMBR1L, EMC7, PTPN20, MARCHF9,
FBXW5, PLEKHB2, STUB1, TMEM65, VPS33A, NEXN, DGLUCY, CCR10, NDUFS2, TES, ZIC4, CREB3L3, PIP5KL1, RTN1, DERL1, RFPL1, LGALS14, DBNDD1, FSD1, DGKI, CHST7, CAMK1D, F10, ARHGEF16, GLYATL1,
CFAP144P1, ATP5MG, MAP2K1, CLECL1, ALG1L1P, ACTRT3, NCALD, NUTF2, PTP4A3, LOC643997, MANF, HIC2, LOC440934, WDR18, SPACA9, CEP170B, NAT14, CHML, ISM1, WLS, ATXN2, MPP4, SYN3, IFFO2, SIRT2,
ATP6AP2, PCCA, NSMCE1, SLC25A5, GPI, ATP5F1D, RNF220, FCRLB, DRAM1, GM2A, DPAGT1, SYNPO2L, NDUFAF3, CDC34, NF2, LUZP1, CAV2, SLC12A8, EEFSEC, EXPH5, FOXO1, MYH6, MAGEF1, SCYL1, ESYT1,
ATP6V0C, MYLK, CARS2, IFNGR2, LKAAEAR1, PDLIM4, GNAL, GJD4, PCDHA1, LYPLA2P1, PAX2, MMP15, AVPI1, DIABLO, FRMPD1, LOC100133150, MACROH2A2, UBE2D4, MYLK2, ACP2, LTAP1, TM2D1, DHRS7, NSUN4, SERPINF1,
CSPG5, GMPPA, ACOT4, MTOR, P4HB, PYGM, PIK3R3, SEMA6A, SLC41A3, ZDHHC14, MRGPRX1, HES5, CNN1, SPDYE3, PPP2R1A, PCOLCE, MLYCD, ERICH5, HACD1, SLC20A1, NUDT19, TUFM, MCRS1, REG1B, OAZ3,
KCNC1, GLOD4, OR10R2, ACTB, PPP2R5B, HMGN3-AS1, DENND1C, MGAT4B, EPPK1, VOPP1, RPS6KA3, TJP3, COX4I1, NTAQ1, RASL11A, CUL9, TPM1, DSTYK, CD63, LINC01061, IHH, CUTA, NDUFA10, PARVB, ST7-AS1,
SSH3, RRP36, PLPP1, SNUPN, UNC13A, TMOD3, ATOX1, MFF, CDS2, REEP1, CYP4X1, FAM120A2P, ENO1, COMMD7, PCDHA3, TM7SF2, KIFC2, NEFM, MARCHF3, IDH1, NDUFAB1, MORF4L1, TTI2, LINGO3, RPS6KA4,
LINC00324, TLN2, VPS33B, SNU13, FLOT2, UQCC1, STARD3, TLCD3B, KCNJ1, KRT33A, OTOS, DEFA5, CLMP, GTF3A, PLP2, TMUB2, ADA, MCRIP1, RPS26, KIAA0513, NEFH, ALG3, HMGB3P27, RRAGB, SLC9A7,
LINC00689, YWHAQ, MTCH2, DUSP5, RAB33A, HMGB3P24, MED8, TAMM41, CGREF1, ARHGEF7, GABARAPL2, POLR3C, SDS, ERBB3, SNHG11, SLC35C1, DND1P2, STK32C, C4orf36, C17orf75, PCDHA8, CFAP74, MECR, CUEDC2, PRELID1P1,
PIWIL2, CA10, RIPPLY1, PRKAB1, SAMD11, AHCY, NT5C3B, SMIM19, CYB561A3, TAF11, DKK2, LINC01001, MOAP1, KDELR1, TP53AIP1, AKR1C3, KLHL18, TECTA, ADARB1, RAB1A, ERP29, MADCAM1, MRPL34, SPSB2, KCNH8,
TESK1, TPH2, ANO10, PAK1, KCNK4, TULP2, RAG1, RERE, STMN3, EPB41L1, SLC35A4, MTO1, OGDHL, SPOUT1, FAIM2, ABCC8, MYO18A, PMVK, GCH1, HCRT, PHPT1, DSCR8, NMUR1, GABRA5, SLC43A1,
MRFAP1, SPTLC3, FCHSD2, MYL7, RHBDD2, RANGRF, PTPRN2, UBC, ABR, ATP6V1E2, PPP1R13B, HS6ST3, RPS19BP1, TMEM147, ATP2A3, CRIP1, CASC15, S100A10, LOC126170, PPP1R7, LINC02210, ATP5PD, PHF23, CHN1, NDUFB9,
SCNM1, HCFC1R1, TSC22D3, CCDC51, DYNC1LI1, PITX2, COX7A2L, TRMT6, VTI1B, MRPS26, TRAP1, ATIC, CABP7, NCDN, GCK, MKRN2, DDA1, ATP5F1A, RELL2, MYC, DYNC1H1, NDUFV3, GRIN1, DAD1, TPI1P2,
SAV1, FAM171A2, TNFRSF21, SPCS1, ADRM1, HOMEZ, PCBP1, PPIAP31, UBL7, FGF20, APP, PRR32, GNB2, VSTM4, GDAP1L1, BCL3, GJC3, NUDC, DR1, EMD, ATP5MC3, ACSF3, CCNE1, LHFPL6, IFRD1,
MEF2A, WSB2, HOXB13, PPDPF, ULK2, CYP2C8, HSPA12A, ZCCHC18, FKBP1A, RTF2, AIFM3, MAP6D1, PAPSS1, CCM2, RHBG, EFCC1, CDH7, TP53I3, LGI4, DLG5, AGPAT4, LTK, DTX2, BRMS1L, SLC61A1,
TPGS1, IFT122, MMAB, CCBE1, C2CD2, ADIPOR1, ENPP2, NDUFA12, EIF3CL, LOC729164, BTBD10, MANBAL, ABHD8, ASMTL, SARS1, CCDC92, PSMC1P9, MAPK12, PTPRF, PODXL2, FTH1P14, TBC1D16, PIN1, TGOLN2, NGLY1,
RHEB, LOC729317, DHRS7B, ADAM23, CCDC184, PIK3CD, FAF1, HSD11B2, ATP6V1B2, VMA12, AP3B2, CD99L2, FARP2, MRPL24, PSMD9, CAMK2B, MRPL18, NTAN1, LOC646548, TADA3, FBXL9P, ABHD17AP4, CTNNA2, RHOBTB2, ASAH1,
TIMM22, ALKBH5, KCNH2, DGCR6L, TMTC4, SLC37A1, HSD17B11, SYCE1, AAMP, FLJ32790, PIP4K2C, ATP6V1F, ICA1, RHBDF1, LAP3, CKMT1A, RTN4RL1, GTF2IRD1, RASD1, SPTSSB, SCP2, TCN2, HLA-DQB1, MMP1, PIP5K1C,
ZNF653, PYY2, TOMM40, FBXO6, CREB3, EXTL3, CCL27, ANAPC7, MGC45800, EIF1, METTL2A, NUDT16L1, RNF19B, MPV17L2, RNASEK, SPATA20, ALDH3A1, RITA1, GSTT1, MPRIP, MAGIX, COPS9, NHLRC1, PRR4, ACSL3,
CD320, HRH3, DDHD2, PPP2R2D, PDZRN4, MAP1LC3B, SORCS2, ASIC2, CDKN2D, LEF1, UGT1A9, TTN, SLC2A3P1, BABAM2, AKAP6, GAP43, CYP2C18, DGUOK, DPYS, FARSB, PDGFRL, TMEM132E, LOC643797, DNLZ, MPPE1,
RFNG, STAMBP, PGAP4, COX7A1, SDHB, PTPN18, TEDC1, TMEM50B, FYB2, SLC27A4, PPIAL4G, ROGDI, CYSTM1, MROH3P, MDH2, SMARCA4, ACSL1, LRRC37A3, SHC2, NOVA2, COQ6, TPI1, LOC729722, FNIP2, RABGGTA,
SSX2B, NLGN4X, NPHP4, NAGS, AIMP2, CCDC107, LYPD6B, ARHGDIG, WNT10B, PTN, STARD7-AS1, RAB7A, STING1, VPS53, SAMD5, PTGER4P2-CDK2AP2P2, CARD19, TLCD1, RELL1, DEXI, FBP1, MYH15, LIN37, ZFHX4-AS1, AKIP1,
AMIGO3, ARPC1A, PSME3IP1, SEPTIN12, ARF3, CHP1, STOML2, PPP2CB, CD83, THAP4, SHC1, SH2D3A, RRP9, SPINT2, YWHAG, TRPV2, ASNS, SV2B, TSPAN3, CFAP410, METTL21A, PDZD11, SMYD2, CNTNAP1, PTGER1,
B3GLCT, RPE65, PSMD7, APOE, PPP2R5D, TMEM219, RBMS3, FARS2, MRPL12, FH, AARS1, LGI1, CRMP1, SLC9A1, STAT2, SRA1, VWC2L, SLC25A51, CCDC69, CPNE2, FGF18, KLHDC9, SLC43A2, SARAF, ABCF3,
LOC100131170, SH3GLB1, GIPC1, SPPL2B, AP2M1, ACTR1A, PDE1B, NAA20, FAM86C1P, BFSP1, BSN, DPP6, ST3GAL5, SLC35G2, PDE8A, SUSD5, LRATD1, CD27, SRCIN1, TLDC2, ASRGL1, IGF2R, CYSRT1, CLEC2L, CYP1A1,
COPE, SLC67A2, STX4, OTX2, PFKP, AP1M1, VDAC2, APLP2, TM9SF2, MREG, CXADRP3, ZCCHC12, TMEM242, PRCP, ZDHHC1, CALB2, NOLC1, PHF24, RASSF7, GNAS, DMBX1, LAMC2, FGF13, GLO1, ENTREP3,
PRSS50, ATP10A, GLYATL1P2, DHRS12, MESP1, PPP5C, TXNDC5, GPS2, GUSBP5, UQCRC2, ELAPOR2, RAB6A, NAPSA, EBF4, POMT1, RILP, ENTPD3, RDH11, SLC25A39, DPPA3P2, SLC9B2, AKR1C1, LOC729739, HMGB3P6, RHBDL3,
FZD10, SEZ6L2, ARL6IP5, DHX36, TCF7L2, MEGF8, FNDC11, EMILIN1, INPP5J, LOC100131289, STN1, CRYBA2, MAGI1, SHOX2, STPG1, SCMH1, LOC729313, SLC22A17, MYOZ1, DDX4, SUPT3H, APBA2, MAGED2, PLEKHA8, UQCC2,
GABARAP, SIRT6, NHP2, MRPL9, ANGPTL6, HSD3B7, ATP6V1C1, PRDX5, PSMB7, OXCT1, MOCS1, EEF1A2, SMG9, FIGNL2, SSNA1, NDUFV2, FBP2, SH2B1, LOC148430, RTL9, NRN1L, SDHAF2, PTGES2, TRIM16L, FOXD4L4,
TPST2, KDF1, PPM1J, CDIPT, AAGAB, NUDT15, NIPSNAP1, ADORA1, WDR25, SLC25A12, ATP6V1D, ENDOD1, ARFRP1, PLEC, AIFM1, LOC100130746, INAFM1, LPCAT4, LINC00310, ZFP57, SYT11, COPG2, ZFHX3, RNF157, ABCF2,
SLC25A15, TRIB3, GNB1, PSMA5, LMF1, KLB, TNFRSF10B, CD82, MED4, BOLL, PIN1P1, TRPC2, CACNA1G, TCEA2, GRIA4, CIB2, RPS6KC1, PGAM4, FLYWCH1, ABHD5, TMEM208, SF3B2, NECAB2, ACO2, SRSF8,
KRABD3, GET1, PINK1, NME2P1, ENDOV, CLYBL, MANBA, NUDT16L2P, DYNLL1, S100A6, PGRMC1, PHACTR2, LOC400750, RESP18, SLC46A1, MTERF2, H2BW4P, PYY, C1orf116, GRXCR1, IGSF9B, CYLD, MATN2, JAGN1, SLC4A3,
MUC3B, PRODH, ATP9A, SEC23B, EDEM2, PLCXD1, WFDC1, GUK1, DCTN1, SMPD5, CSPG4P2Y, ACAD9, APMAP, GGACT, PGCKA1, TRIM68, SSU72, PSMB5, VENTXP1, MYDGF, PAM, PSPH, SH2D3C, PTRH1, TUBB4A,
SLC20A2, LINC01000, GZMK, UBA1, ZNF629, PCSK7, UBAP1, CDKL1, CHADL, DHRS13

Gene set: dorsal lateral geniculate nucleus
The main division of the lateral geniculate body; consists of two magnocellular layers [TA] (strata magnocellularia [TA]) and four parvocellular layers [TA] (strata parvocellularia [TA]) and serves as a processing station in the major pathway from the retina to the cerebral cortex, receiving fibers from the optic tract and giving rise to the geniculocalcarine radiation to the visual cortex in the occipital lobe. (Uber Anatomy Ontology, UBERON_0002479)
